GO term: medial motor column neuron differentiation
Species: Rattus norvegicus
Database: Gene Ontology annotations
Description: The process in which differentiating motor neurons in the neural tube acquire the specialized structural and/or functional features of medial motor column neurons. Medial motor column neurons are generated at all rostrocaudal levels and send axons to the axial muscles (medial group) and to the body wall muscles (lateral group). Differentiation includes the processes involved in commitment of a cell to a specific fate.
Identifier: GO:0021526
Parent terms: is a cell differentiation in spinal cord; is a neuron differentiation; part of somatic motor neuron differentiation
Aspect: biological process
Evidence codes: IEA electronic annotation; ISO sequence orthology

Genes annotated directly (2):
- Lhx4 (LIM homeobox 4): acts upstream of or within, ISO | involved in, IEA
- Lhx3 (LIM homeobox 3): acts upstream of or within, ISO | involved in, IEA
